Organism: Sus scrofa
Source: Gene Ontology annotations
Aspect: biological process
Evidence codes: IEA electronic annotation; ISS sequence or structural similarity

Genes annotated directly (1):
- ADRB2 (adrenoceptor beta 2): involved in, IEA; ISS

GO term: positive regulation of cardiac muscle cell contraction
Any process that activates or increases the frequency, rate or extent of cardiac muscle cell contraction.
Identifier: GO:0106134
Parent terms: is a regulation of cardiac muscle cell contraction; is a positive regulation of actin filament-based movement
Regulates: positively regulates cardiac muscle cell contraction
